Organism: Saccharomyces cerevisiae S288C
Source: Gene Ontology annotations
Aspect: molecular function
Evidence codes: IBA biological aspect of ancestor; IEA electronic annotation; IMP mutant phenotype; NAS non-traceable author statement; RCA reviewed computational analysis

Genes annotated directly (1):
- GCV1 (glycine decarboxylase subunit T): enables, IMP PMID:9047339; IEA; IBA; RCA (part of glycine decarboxylation via glycine cleavage system; occurs in cytosol; has input S(8)-aminomethyldihydrolipoylprotein; has input tetrahydrofolate; has output dihydrolipoylprotein)

Complexes and other annotated entities (1):
- Glycine decarboxylase multienzyme complex: enables, NAS PMID:7498764

GO term: aminomethyltransferase activity
Catalysis of the reaction: N(6)-[(R)-S(8)-aminomethyldihydrolipoyl]-L-lysyl-[protein] + (6S)-5,6,7,8-tetrahydrofolate = N(6)-[(R)-dihydrolipoyl]-L-lysyl-[protein] + (6R)-5,10-methylene-5,6,7,8-tetrahydrofolate + NH4+.
Identifier: GO:0004047
Parent terms: is a hydroxymethyl-, formyl- and related transferase activity
